ACAUUCA
Mus musculus, miEAA, miRBase Seed family mature

microRNAs (4):
mmu-miR-181b-5p, mmu-miR-181c-5p, mmu-miR-181d-5p, mmu-miR-181a-5p
